Organism: Homo sapiens
Source: Enrichr library Jensen COMPARTMENTS
Set type: proteins located in a subcellular compartment
Resource: http://compartments.jensenlab.org/

Genes (20):
RTN4, DRD2, CRHR1, CBL, CLOCK, SLC6A3, IFNA1, OPRM1, HTR2A, CHAT, SMUG1, CAMP, RUVBL1, RBFOX3, OXT, MSC, CRH, MME, BMAL1, MAOA

Set: Left nucleus
